Organism: Mus musculus
Source: MSigDB 2026.2.Mm, Mammalian Phenotype Ontology

Members (6):
- Actn4 (actinin alpha 4)
- Kcnma1 (potassium large conductance calcium-activated channel, subfamily M, alpha member 1)
- Lrrc55 (leucine rich repeat containing 55)
- Myo9a (myosin IXa)
- Tnfaip2 (tumor necrosis factor, alpha-induced protein 2)
- Wdpcp (WD repeat containing planar cell polarity effector)

Gene list: MP_ABNORMAL_PODOCYTE_PHYSIOLOGY
any functional anomaly of a modified epithelial cell of the visceral layer of the Bowman capsule in the renal corpuscle; it has a small perikaryon and a number of primary and secondary foot processes that interdigitate with those of other podocytes and are attached to the outer surface of the glomerular capillary basement membrane
Exact source: MP:0011863
